Organism: Danio rerio
Source: FishEnrichr library Phenotype GeneRIF
Set type: genes linked to the term through PubMed papers that mention both

Genes (13):
- apol1 (apolipoprotein L1)
- brca2 (BRCA2 DNA repair associated)
- cd2ap (CD2 associated protein)
- cdc42 (cell division cycle 42)
- dre-mir-143-1 (microRNA 143-1)
- elmo1 (engulfment and cell motility 1 (ced-12 homolog, C. elegans))
- fat1a (FAT atypical cadherin 1a)
- nphs1 (NPHS1 adhesion molecule, nephrin)
- npnta (nephronectin a)
- rac1a (Rac family small GTPase 1a)
- tnksa (tankyrase, TRF1-interacting ankyrin-related ADP-ribose polymerase a)
- tnksb (tankyrase, TRF1-interacting ankyrin-related ADP-ribose polymerase b)
- usp40 (ubiquitin specific peptidase 40)

Set: glomerular visceral epithelial cell development
